GO term: fatty acid elongase complex
Species: Bos taurus
Database: Gene Ontology annotations
Description: A tetrameric complex of four different subunits which catalyzes the elongation of a fatty acid chain 2 carbon units at a time in the synthesis of very long chain fatty acids.
Identifier: GO:0009923
Parent terms: is a membrane protein complex; is a endoplasmic reticulum protein-containing complex; is a transferase complex; part of endoplasmic reticulum membrane
Aspect: cellular component
Evidence codes: IEA electronic annotation

Genes annotated directly (2):
- ELOVL6 (ELOVL fatty acid elongase 6): part of, IEA
- HSD17B12 (hydroxysteroid 17-beta dehydrogenase 12): part of, IEA
